# SREBF2

Organism: Homo sapiens
Source: miEAA, NPInter mature

microRNAs (52):
- hsa-miR-100-3p
- hsa-miR-1202
- hsa-miR-1253
- hsa-miR-1272
- hsa-miR-128-3p
- hsa-miR-1292-5p
- hsa-miR-1297
- hsa-miR-149-3p
- hsa-miR-1827
- hsa-miR-185-3p
- hsa-miR-187-3p
- hsa-miR-18a-3p
- hsa-miR-1912-3p
- hsa-miR-1915-3p
- hsa-miR-195-3p
- hsa-miR-2276-3p
- hsa-miR-23a-3p
- hsa-miR-23b-3p
- hsa-miR-26a-2-3p
- hsa-miR-26b-3p
- hsa-miR-28-3p
- hsa-miR-29a-3p
- hsa-miR-29b-2-5p
- hsa-miR-29c-3p
- hsa-miR-3065-3p
- hsa-miR-3120-3p
- hsa-miR-3126-3p
- hsa-miR-3127-5p
- hsa-miR-3184-5p
- hsa-miR-331-3p
- hsa-miR-335-3p
- hsa-miR-34a-3p
- hsa-miR-370-3p
- hsa-miR-380-3p
- hsa-miR-382-3p
- hsa-miR-423-3p
- hsa-miR-4270
- hsa-miR-4273
- hsa-miR-4297
- hsa-miR-4306
- hsa-miR-508-3p
- hsa-miR-510-5p
- hsa-miR-511-5p
- hsa-miR-543
- hsa-miR-548v
- hsa-miR-570-3p
- hsa-miR-574-3p
- hsa-miR-612
- hsa-miR-650
- hsa-miR-767-3p
- hsa-miR-874-3p
- hsa-miR-877-3p
